abnormal chromatin organization during mitotic G2 phase
Schizosaccharomyces pombe, PomBase single-locus phenotype annotations

A cellular process phenotype observed in the vegetative growth phase of the life cycle in which nuclear chromatin organization is abnormal during G2 phase of the mitotic cell cycle.

Identifier: FYPO:0007628
Synonyms: abnormal chromatin organisation during mitotic G2 phase; abnormal chromatin organization during G2 phase of mitotic cell cycle; abnormal chromatin organization during mitotic G2 phase during vegetative growth
Parent terms: is a abnormal chromatin organization during vegetative growth

Genes whose perturbation gives this phenotype (1):
- efm2 (methyltransferase Rrg1): efm2+ (wild_type, Overexpression, cell growth assay) PMID:12442907
